Transcription factor: FOXO3 (forkhead box O3)
Species: Homo sapiens
Database: ChEA3, ARCHS4 co-expression library
Content: the 300 genes whose expression follows the factor's most closely across public RNA-seq samples

Co-expressed genes (299):
SLC25A37 TENT5C MARCHF8 DCAF12 EPB41 BNIP3L MKRN1 TRIM58 YOD1 ANK1 SNCA TMCC2 TCP11L2 WNK1 SPTB FECH TRAK2 OSBP2 MXI1 RIOK3 EPB42 WDR26 HEMGN XK SPTA1
UBE2H HECTD4 MBNL3 NCOA4 TRIM10 KAT2B CPEB4 TBCEL XPO7 FBXO7 DMTN ADIPOR1 ARHGEF12 RBM38 KDM7A STRADB TAL1 MIMS2 RNF10 ALAS2 SLFN14 MED13L TNS1 TLCD4 LRRK2
HERC1 EP300 PICALM SLC4A1 WDFY3 OR2W3 USP12 SIAH2 PPM1A NUDT4 NATD1 ERMAP MARF1 PPP3R1 YBX3 RNF11 BMP2K IGF2R SMCHD1 UTRN GYPA ABCB10 KMT2C SSH2 SLC22A23
CFLAR AHNAK AFF1 GMPR RAPGEF2 VPS13D BPGM SEC14L1 ERFE GSPT1 MICAL2 E2F2 TRIP12 FHDC1 SPATA20P1 NFIX BCL2L1 LPIN2 SORL1 TLN1 RNF169 HBD EIF2AK1 SMG1 KLF9
TET2 CR1 MPP1 DDI2 FOXO4 MACF1 TFRC HIPK1 YPEL4 SNRPB BACH1 NIBAN1 GPCPD1 USP15 KLF13 NCOA2 RAN USP32 SNRPC SP1 FAXDC2 CREBBP AKAP13 MTMR3 NOTCH2
LYST NHP2 OGFRL1 AHSP NCOA1 MED13 ERBIN DYRK1A PSMB1 MXD1 STOM PFN1 FOSL2 ACSL1 ZER1 SESN3 MAP3K5 TLR4 KLF3 ATP11B PTPRJ IQSEC1 SMG1P1 PCNX1 BLTP1
HBB TMT1A RANBP10 USP24 CLCN3 BOD1L1 SLC6A9 PSMA7 GYPB JAK2 DDX17 KIF13A SNRPD2 ASAP1 STK11 TSPO2 PIM1 MBOAT2 MARK3 BLVRB GLRX5 ADD1 PGAM1 UBR2 PSMA2
TECPR2 ZRANB1 SOS2 MBNL1 ATM TET3 PCMTD1 ZBTB4 PHB1 KAT6A RBM33 PRMT1 CHST15 RXRA BANF1 PSMA4 KEL ZBTB34 LSM7 HIPK3 HBA1 NDUFA13 UBR4 SLC30A1 ULK1
MTMR10 MCL1 MAN2A2 CALCOCO1 DICER1 SSBP1 FAM168A C1QBP COX4I1 MEGF9 PLXNC1 CCT7 STRN ATG2B UBR3 FRY UBXN6 FBXO9 TOMM5 HINT1 RHAG VPS13B RB1CC1 ATP5PB NME1
PSMB2 EHBP1L1 NUDC CDC123 MTPN ALAD SLK DDX60L IRS2 NDUFAB1 TOMM6 AFF4 TMEM14EP NIN SUMO2 TRMT112 WDTC1 PURB ATOSB ZBTB18 CFL1 POLR2G PCGF5 MDH2 ILF2
PSMB7 GYPC ROMO1 NFE2 PSME2 REPS2 IQGAP1 ATP5MC1 PRDX1 TRANK1 ATP5F1C SNRPG ZZEF1 EEF1E1 KIAA0232 TMEM63B MRPL11 GAB1 KIAA0513 DENND4A DENND5A MRPL51 PPP1CA TUT7 SELENBP1
ENDOD1 SIK3 ARHGAP26 DENND3 ANO6 CHD2 NDUFB8 SYNE1 OSBPL8 NAMPT FCHO2 HIPK2 ATP5MG DMXL2 EPG5 SNU13 HIVEP2 CCNG2 USP34 NOP10 LYN SKI ATP5PO LSM4
